death-inducing signaling complex
Xenopus tropicalis, Gene Ontology annotations

A protein complex formed by the association of signaling proteins with a death receptor upon ligand binding. The complex includes procaspases and death domain-containing proteins in addition to the ligand-bound receptor, and may control the activation of caspases 8 and 10.

Identifier: GO:0031264
Synonyms: death receptor-induced signaling complex; death receptor-induced signalling complex; death-inducing signalling complex; DISC; DISC protein complex
Parent terms: is a plasma membrane protein complex
Child terms with annotated genes: CD95 death-inducing signaling complex (2)
Aspect: cellular component
Evidence codes: IBA biological aspect of ancestor

Genes annotated directly (1):
- casp3.2 (caspase 3, gene 2): part of, IBA

Further genes annotated to more specific terms (2):
- fas (Fas cell surface death receptor)
- tnfrsf10b (tumor necrosis factor receptor superfamily member 10b)
